# prospore septin ring

Organism: Candida parapsilosis CDC317
Source: Gene Ontology annotations
Aspect: cellular component
Evidence codes: IEA electronic annotation

A tight ring-shaped structure that forms in the division plane at the site of cytokinesis in a prospore; composed of septins as well as septin-associated proteins.

Genes annotated directly (1):
- CDC10 (septin): located in, IEA

Identifier: GO:0032169
Parent terms: is a septin ring; is a cleavage apparatus septin structure; part of ascospore-type prospore
